GO term: response to molecule of fungal origin
Species: Mus musculus
Database: Gene Ontology annotations
Description: Any process that results in a change in state or activity of an organism (in terms of movement, secretion, enzyme production, gene expression, etc.) as a result of a stimulus by molecules of fungal origin such as chito-octamer oligosaccharide.
Identifier: GO:0002238
Synonyms: response to fungus associated molecule
Parent terms: is a response to external biotic stimulus; part of response to fungus
Child terms with annotated genes: detection of molecule of fungal origin (1); cellular response to molecule of fungal origin (5)
Aspect: biological process
Evidence codes: IDA direct assay; IEA electronic annotation; IMP mutant phenotype; ISO sequence orthology

Genes annotated directly (4):
- Clec7a (C-type lectin domain family 7, member a): acts upstream of or within, IDA PMID:12719478
- Tlr2 (toll-like receptor 2): acts upstream of or within, IMP PMID:12719478
- Slc22a19 (solute carrier family 22 (organic anion transporter), member 19): involved in, ISO; IEA
- Myd88 (myeloid differentiation primary response gene 88): acts upstream of or within, IMP PMID:12719478

Further genes annotated to more specific terms (4):
Syk, Scimp, Btk, Klrh1
